Organism: Mus musculus
Source: Gene Ontology annotations
Aspect: molecular function
Evidence codes: IEA electronic annotation; ISO sequence orthology

Genes annotated directly (1):
- Slc28a1 (solute carrier family 28 (sodium-coupled nucleoside transporter), member 1): enables, IEA; ISO

Further genes annotated to more specific terms (13):
Slc15a4, Slc19a2, Slc19a3, Slc22a1, Slc22a2, Slc25a19, Slc38a3, Slc38a5, Slc44a4, Slc47a1, Slc47a2, Slc66a1, Slc7a1

GO term: azole transmembrane transporter activity
Enables the directed movement of azoles, heterocyclic compound found in many biologically important substances, from one side of a membrane to the other.
Identifier: GO:1901474
Parent terms: is a transmembrane transporter activity
Child terms with annotated genes: L-histidine transmembrane transporter activity (5); thiamine transmembrane transporter activity (8); azole:proton antiporter activity (2)
